Coagulation factor XII (F12)
Therapeutic Target Database, clinical trial target

Gene: F12
Synonyms: Hageman factor; HAF
Class: Peptidase
EC number: EC 3.4.21.38

Drugs by highest clinical status
Phase 3: CSL312
Phase 1: ION547
